Structure: whole organism (part 20 of 26)
Species: Danio rerio
Database: Alliance of Genome Resources curated wild-type expression
Description: Anatomical structure that is an individual member of Danio rerio.
Identifier: ZFA:0001094
Synonyms: multi-cellular organism
Parent terms: is a anatomical structure
Child terms with annotated genes: male organism (1486); female organism (1711); compound organ (8916); embryonic structure (3546); organism subdivision (6641); anatomical system (9646); portion of organism substance (351); cell (3033)
Aspect: zebrafish anatomy
Further genes annotated only to more specific terms: 4514

Genes expressed here, continued:
- yod1: (Blastula:Dome, RNA in situ); (Segmentation:1-4 somites, RNA in situ); 32 more
- cartl: (Zygote:1-cell, RNA in situ) PMID:30125742; (Cleavage:2-cell, RT-PCR) PMID:30125742; 6 more
- gng2: (Gastrula:Shield, RNA in situ) PMID:16537812; (Cleavage:64-cell, RT-PCR) PMID:16537812; 37 more
- cep290: (Cleavage:32-cell, RT-PCR) PMID:21257638; (Pharyngula:High-pec, RT-PCR) PMID:39857604; 14 more
- tspan6: (Zygote:1-cell, RNA in situ) PMID:31371827; (Zygote:1-cell, RNA in situ); 41 more
- uts2r3: (Hatching:Long-pec, RT-PCR) PMID:36669737; (Hatching:Long-pec, RT-PCR) PMID:36736605; 10 more
- arl13b: (Cleavage:4-cell, RT-PCR) PMID:19906870; (Hatching:Long-pec, RT-PCR) PMID:19906870; 43 more
- ptpn6: (Larval:Day 5, western) PMID:36645087; (Larval:Protruding-mouth, RT-PCR) PMID:19013191; 4 more
- slc30a4: (Blastula:High, RT-PCR) PMID:21596156; (Larval:Day 5, RT-PCR) PMID:21596156; 36 more
- ube2m: (Segmentation:20-25 somites, RNA in situ)
- fech: (Pharyngula:Prim-5, RT-PCR) PMID:37563131; (Hatching:Long-pec, RT-PCR) PMID:23454196
- c3a.1 (complement C3a, tandem duplicate 1): (Larval:Days 21-29, RT-PCR) PMID:24926798; (Larval:Days 14-20, RT-PCR) PMID:36736605; 16 more
- cradd: (Blastula:1k-cell, RNA in situ); (Segmentation:5-9 somites, RNA in situ); 32 more
- pkd2l1 (polycystic kidney disease 2-like 1): (Pharyngula:Prim-5, RT-PCR) PMID:30420648; (Pharyngula:Prim-25, RT-PCR) PMID:40344050
- isl1a: (Adult, RT-PCR) PMID:35754711; (Larval:Protruding-mouth, western) PMID:23455426; 13 more
- cyp26c1: (Larval:Days 21-29, RT-PCR) PMID:25687389; (Pharyngula:Prim-25, RT-PCR) PMID:25966166; 42 more
- gnai2b: (Larval:Protruding-mouth, western) PMID:19805292
- glra4a (glycine receptor, alpha 4a): (Blastula:Oblong, RT-PCR) PMID:30323738; (Blastula:30%-epiboly, RT-PCR) PMID:30323738; 49 more
- slc12a5b: (Larval:Day 5, RT-PCR) PMID:18272680; (Adult, RT-PCR) PMID:18272680; 8 more
- atp6ap1a: (Pharyngula:Prim-5, RT-PCR) PMID:26254189; (Larval:Protruding-mouth, RT-PCR) PMID:26254189
- bcl2l16: (Gastrula:50%-epiboly, western) PMID:23942336; (Segmentation:10-13 somites, RNA in situ) PMID:23942336; 6 more
- adgrb1a: (Segmentation:5-9 somites, RT-PCR) PMID:25715737; (Gastrula:90%-epiboly, RT-PCR) PMID:25715737; 23 more
- si:ch211-241b2.1: (Hatching:Long-pec, expression assay) PMID:29213239
- tfap2d: (Pharyngula:Prim-25, RT-PCR) PMID:35580127
- corin: (Larval:Protruding-mouth, RT-PCR) PMID:40992551
- ckbb: (Cleavage:16-cell, RNA in situ) PMID:11731259; (Gastrula:75%-epiboly, mass spec) PMID:16412219; 1 more
- chrd: (Gastrula:50%-epiboly, RNA in situ) PMID:19465602; (Gastrula:50%-epiboly, RNA in situ) PMID:25478908; 140 more
- nrn1a: (Gastrula:50%-epiboly, RNA in situ); (Gastrula:Germ-ring, RNA in situ); 4 more
- gria1b: (Pharyngula:Prim-15, RNA in situ); (Pharyngula:Prim-15, RT-PCR) PMID:16887104; 67 more
- mir430c-1 (microRNA 430c-1): (Blastula:Dome, northern) PMID:17703193
- bmp2k: (Segmentation:1-4 somites, RNA in situ); (Segmentation:1-4 somites, RNA in situ) PMID:34480404; 61 more
- bag3: (Larval:Protruding-mouth, RT-PCR) PMID:33137814; (Larval:Protruding-mouth, western) PMID:33137814
- col19a1: (Pharyngula:Prim-5, RT-PCR) PMID:21098567
- hoxb1b: (Segmentation:5-9 somites, RT-PCR) PMID:20674670; (Gastrula:75%-epiboly, RT-PCR) PMID:15708554; 4 more
- acox3: (Larval:Days 14-20, RT-PCR) PMID:26572131; (Larval:Days 7-13, RT-PCR) PMID:36202338
- stag2b: (Blastula:High, RT-PCR) PMID:33365313; (Hatching:Long-pec, RT-PCR) PMID:33365313; 7 more
- dlx6a: (Larval:Day 5, RT-PCR) PMID:33747042; (Pharyngula:Prim-5, RT-PCR) PMID:28109039
- rps24: (Blastula:30%-epiboly, RNA in situ); (Segmentation:5-9 somites, RNA in situ); 32 more
- rrm2b: (Pharyngula:Prim-5, RT-PCR) PMID:27402763; (Pharyngula:Prim-5, RT-PCR) PMID:21194559; 12 more
- f13a1a.2: (Larval:Day 4, RT-PCR) PMID:21809079; (Adult, RT-PCR) PMID:21809079; 1 more
- b3galnt2: (Cleavage:8-cell, RNA in situ); (Gastrula:Bud, RNA in situ); 36 more
- arhgap33: (Larval:Protruding-mouth, RT-PCR) PMID:39081296
- lmna: (Hatching:Long-pec, RT-PCR) PMID:21479207; (Gastrula:Germ-ring, RT-PCR) PMID:21479207; 38 more
- nsl1: (Segmentation:14-19 somites, RNA in situ); (Blastula:256-cell, RNA in situ); 32 more
- crlf2: (Pharyngula:Prim-5, RT-PCR) PMID:17640376; (Larval:Protruding-mouth, RT-PCR) PMID:17640376
- me1: (Larval:Day 4, RT-PCR) PMID:25609020
- them6: (Cleavage:8-cell, RNA in situ); (Cleavage:4-cell, RNA in situ); 32 more
- otx1: (Blastula:128-cell, RT-PCR) PMID:17490614; (Blastula:Sphere, RT-PCR) PMID:17490614
- setd2: (Blastula:High, RNA in situ) PMID:18231586; (Blastula:512-cell, RNA in situ) PMID:18231586; 11 more
- cars1: (Segmentation:1-4 somites, RNA in situ); (Segmentation:5-9 somites, RNA in situ); 5 more
- tm4sf4: (Segmentation:20-25 somites, RT-PCR) PMID:21750032; (Pharyngula:Prim-25, RT-PCR) PMID:21750032; 12 more
- csnk1g2a (casein kinase 1, gamma 2a): (Blastula:Sphere, RT-PCR) PMID:18064361; (Segmentation:10-13 somites, RT-PCR) PMID:18064361; 30 more
- sb:eu928: (Blastula:Oblong, RNA in situ); (Segmentation:5-9 somites, RNA in situ); 32 more
- grhl3: (Blastula:Sphere, RNA in situ) PMID:28945736; (Gastrula:75%-epiboly, RT-PCR) PMID:29242584
- adar: (Segmentation:1-4 somites, RNA in situ); (Pharyngula:Prim-5, RT-PCR) PMID:19779068; 41 more
- caspa: (Segmentation:5-9 somites, RT-PCR) PMID:32810442; (Segmentation:5-9 somites, RT-PCR) PMID:30150286; 16 more
- tmem192: (Gastrula:Bud, RNA in situ); (Segmentation:20-25 somites, RNA in situ); 32 more
- p2ry12: (Zygote:1-cell, RNA in situ) PMID:32555443; (Larval:Days 7-13, RT-PCR) PMID:41621837; 3 more
- chs1: (Adult, RT-PCR) PMID:25772447
- gpatch11 (G-patch domain containing 11): (Gastrula:75%-epiboly, RNA in situ); (Blastula:Oblong, RNA in situ); 32 more
- atg9b: (Pharyngula:High-pec, RT-PCR) PMID:19221467; (Larval:Day 4, RT-PCR) PMID:36232766; 1 more
- nrp1a: (Pharyngula:Prim-5, RNA in situ) PMID:31167777
- phf20l1: (Segmentation:14-19 somites, RNA in situ); (Segmentation:1-4 somites, RNA in situ); 8 more
- itsn1: (Segmentation:10-13 somites, RT-PCR) PMID:20659428; (Pharyngula:Prim-5, RT-PCR) PMID:20659428
- ly75: (Larval:Protruding-mouth, RT-PCR) PMID:23341106
- si:ch211-113c15.1: (Segmentation:14-19 somites, RNA in situ)
- rcor3: (Blastula:Sphere, RT-PCR) PMID:31301200
- rragca: (Zygote:1-cell, RNA in situ); (Pharyngula:High-pec, RNA in situ); 32 more
- ca6: (Hatching:Pec-fin, RT-PCR) PMID:29230365; (Pharyngula:Prim-5, RT-PCR) PMID:29230365; 6 more
- auts2a: (Blastula:Oblong, RT-PCR) PMID:28626003; (Segmentation:5-9 somites, RT-PCR) PMID:28626003; 33 more
- glo1: (Larval:Day 4, western) PMID:31217350; (Larval:Protruding-mouth, RT-PCR) PMID:18213387
- adgrf7: (Larval:Protruding-mouth, RT-PCR) PMID:25715737; (Gastrula:50%-epiboly, RT-PCR) PMID:25715737; 23 more
- pdcd2: (Cleavage:64-cell, RNA in situ); (Blastula:Sphere, RNA in situ); 37 more
- sh3bgr: (Segmentation:20-25 somites, RT-PCR) PMID:27233781; (Gastrula:90%-epiboly, RT-PCR) PMID:27233781; 36 more
- egr1: (Pharyngula:Prim-25, western) PMID:17110908; (Hatching:Pec-fin, western) PMID:17110908; 5 more
- mhc1ufa: (Adult, RT-PCR) PMID:15829308
- stom: (Hatching:Long-pec, RT-PCR) PMID:35226401
- prox3: (Hatching:Long-pec, RT-PCR) PMID:39768162
- scn1bb: (Larval:Day 5, western) PMID:19020043
- plekhm1: (Hatching:Long-pec, expression assay) PMID:29213239
- rlim (ring finger protein, LIM domain interacting): (Gastrula:75%-epiboly, RT-PCR) PMID:22560923; (Cleavage:8-cell, RNA in situ) PMID:22560923; 6 more
- adgra3: (Blastula:Dome, RT-PCR) PMID:23821037; (Blastula:Dome, RT-PCR) PMID:25715737; 74 more
- trim105: (Blastula:Sphere, RNA in situ); (Blastula:Dome, RNA in situ); 32 more
- elmo2 (engulfment and cell motility 2): (Larval:Day 4, RT-PCR) PMID:35874819; (Pharyngula:Prim-25, RT-PCR) PMID:27476657; 10 more
- slc39a6 (solute carrier family 39 member 6): (Hatching:Long-pec, RT-PCR) PMID:21596156; (Blastula:High, RT-PCR) PMID:21596156; 51 more
- ggctb: (Juvenile:Days 30-44, RNA-seq) PMID:40649845
- elna: (Hatching:Long-pec, RT-PCR) PMID:17112714; (Larval:Day 6, northern) PMID:16982180; 15 more
- cbsb: (Gastrula:90%-epiboly, RT-PCR) PMID:29503817; (Pharyngula:Prim-25, RT-PCR) PMID:29503817; 27 more
- cfap46: (Segmentation:5-9 somites, RNA in situ) PMID:29843777
- cdh11 (cadherin 11, type 2, OB-cadherin (osteoblast)): (Segmentation:10-13 somites, RT-PCR) PMID:24802872; (Segmentation:5-9 somites, RT-PCR) PMID:24802872; 1 more
- chordc1a (cysteine and histidine rich domain containing 1a): (Segmentation:1-4 somites, RNA in situ); (Blastula:1k-cell, RNA in situ); 32 more
- flt3: (Segmentation:5-9 somites, RNA in situ) PMID:24591202; (Segmentation:1-4 somites, RT-PCR) PMID:24591202; 8 more
- ctps1b: (Larval:Days 7-13, RT-PCR) PMID:34129847
- skic8: (Hatching:Long-pec, RNA in situ); (Gastrula:Germ-ring, RNA in situ); 15 more
- hoxc8a: (Pharyngula:Prim-5, RNA in situ) PMID:22619390; (Pharyngula:Prim-5, RT-PCR) PMID:23554940; 4 more
- atp1b1b: (Larval:Protruding-mouth, RT-PCR) PMID:21104292; (Pharyngula:Prim-5, RT-PCR) PMID:23665588
- manf: (Blastula:Dome, RT-PCR) PMID:22898306; (Segmentation:14-19 somites, RT-PCR) PMID:22898306; 31 more
- gng15: (Cleavage:4-cell, RT-PCR) PMID:19786091; (Gastrula:Shield, RT-PCR) PMID:19786091; 5 more
- ucp3: (Larval:Day 6, RT-PCR) PMID:35269817
- jag2b: (Gastrula:50%-epiboly, RT-PCR) PMID:17059815; (Larval:Protruding-mouth, RT-PCR) PMID:26159098; 43 more
- htra3a: (Cleavage:8-cell, RNA in situ); (Pharyngula:High-pec, RNA in situ); 32 more
- zgc:113278 (zgc:113278): (Blastula:1k-cell, RNA in situ); (Gastrula:Bud, RNA in situ); 32 more
- enpp2: (Blastula:256-cell, RNA in situ) PMID:23095890; (Gastrula:Shield, RNA in situ) PMID:23095890; 24 more
- fbp1b: (Adult, RT-PCR) PMID:16631158; (Larval:Protruding-mouth, RT-PCR) PMID:16631158; 1 more
- si:dkey-177p2.6: (Gastrula:50%-epiboly, RNA in situ); (Cleavage:4-cell, RNA in situ); 32 more
- pcgf5a (polycomb group ring finger 5a): (Gastrula:Shield, RT-PCR) PMID:38533065; (Pharyngula:Prim-5, RNA in situ) PMID:27442247; 13 more
- plekhg5a: (Pharyngula:Prim-5, RT-PCR) PMID:20811643; (Gastrula:75%-epiboly, RT-PCR) PMID:20811643; 3 more
- mhc2a1: (Gastrula:Bud, RNA in situ); (Pharyngula:Prim-15, RNA in situ); 32 more
- ankrd45: (Segmentation:14-19 somites, RT-PCR) PMID:31208154; (Larval:Day 4, RT-PCR) PMID:31208154; 5 more
- ssrp1b: (Larval:Day 4, RT-PCR) PMID:23515471; (Larval:Protruding-mouth, RT-PCR) PMID:23515471; 3 more
- asb4 (ankyrin repeat and SOCS box containing 4): (Pharyngula:High-pec, RNA in situ); (Blastula:Oblong, RNA in situ); 32 more
- gadd45bb: (Hatching:Long-pec, RNA in situ); (Segmentation:20-25 somites, RNA in situ); 6 more
- ppp1r42 (protein phosphatase 1, regulatory subunit 42): (Cleavage:32-cell, RNA in situ); (Blastula:High, RNA in situ); 32 more
- ywhae1: (Gastrula:Shield, RNA in situ) PMID:17127101; (Cleavage:2-cell, RNA in situ) PMID:17127101; 1 more
- rnf40: (Hatching:Long-pec, RNA in situ); (Cleavage:4-cell, RNA in situ); 32 more
- eif4ebp1: (Cleavage:4-cell, RNA in situ); (Blastula:1k-cell, RNA in situ); 36 more
- jak2b: (Larval:Days 7-13, RT-PCR) PMID:32467235; (Larval:Protruding-mouth, RT-PCR) PMID:23300608; 1 more
- mknk2a: (Larval:Protruding-mouth, RT-PCR) PMID:40429749
- ano2b: (Adult, RT-PCR) PMID:30631052; (Hatching:Long-pec, RT-PCR) PMID:35226401
- vps9d1 (VPS9 domain containing 1): (Blastula:512-cell, RNA in situ); (Gastrula:90%-epiboly, RNA in situ); 35 more
- prrg4: (Cleavage:8-cell, RNA in situ); (Blastula:Oblong, RNA in situ); 32 more
- her4.2: (Pharyngula:Prim-25, RT-PCR) PMID:23796905; (Hatching:Long-pec, RT-PCR) PMID:23796905; 11 more
- ppm1nb: (Larval:Protruding-mouth, RT-PCR) PMID:40429749
- slc25a25b (solute carrier family 25 member 25b): (Segmentation:10-13 somites, RNA in situ) PMID:30080851; (Hatching:Long-pec, RNA in situ) PMID:30080851; 1 more
- rbm22: (Cleavage:2-cell, RNA in situ); (Gastrula:Bud, RNA in situ); 47 more
- sco1: (Pharyngula:Prim-5, RT-PCR) PMID:31662245
- qars1: (Larval:Protruding-mouth, RT-PCR) PMID:34172899; (Larval:Day 4, RT-PCR) PMID:34172899; 1 more
- slc13a3: (Larval:Protruding-mouth, RT-PCR) PMID:21873665; (Pharyngula:Prim-5, RT-PCR) PMID:21873665; 4 more
- snx14: (Pharyngula:Prim-5, RNA in situ) PMID:25848753
- hspa8: (Cleavage:8-cell, RNA in situ) PMID:18356958; (Blastula:High, RNA in situ) PMID:18356958; 15 more
- pabpn1: (Blastula:1k-cell, RNA in situ); (Gastrula:Bud, RNA in situ); 32 more
- ankef1a: (Cleavage:2-cell, RNA in situ) PMID:31520739; (Blastula:Oblong, RT-PCR) PMID:31520739; 38 more
- zgc:85811: (Gastrula:90%-epiboly, RNA in situ); (Blastula:Sphere, RNA in situ); 32 more
- magi3b: (Segmentation:26+ somites, RT-PCR) PMID:25139857
- lamb1a: (Hatching:Long-pec, RT-PCR) PMID:23757411; (Gastrula:Bud, RNA in situ) PMID:12070089; 4 more
- crebbpa: (Pharyngula:Prim-15, RNA in situ); (Gastrula:Shield, RT-PCR) PMID:26260685; 26 more
- zdhhc2: (Blastula:High, RT-PCR) PMID:27235108; (Blastula:Oblong, RT-PCR) PMID:27235108; 17 more
- chchd10 (coiled-coil-helix-coiled-coil-helix domain containing 10): (Larval:Day 5, western) PMID:39260590; (Larval:Day 5, RT-PCR) PMID:39260590
- asic4b: (Adult, RT-PCR) PMID:23943873
- amy2a: (Larval:Day 4, RT-PCR) PMID:20430021
- flt1: (Gastrula:75%-epiboly, RT-PCR) PMID:22001438; (Segmentation:20-25 somites, RT-PCR) PMID:22001438; 37 more
- adgra2: (Gastrula:Shield, RT-PCR) PMID:25715737; (Hatching:Pec-fin, RT-PCR) PMID:25715737; 37 more
- ahcyl2b: (Cleavage:4-cell, RT-PCR) PMID:16754674; (Segmentation:26+ somites, RT-PCR) PMID:16754674; 33 more
- pcdh15b (protocadherin-related 15b): (Pharyngula:Prim-5, RNA in situ) PMID:15634702
- nt5e: (Adult, RT-PCR) PMID:26769247; (Larval:Days 7-13, RT-PCR) PMID:25883026; 1 more
- tcf7l1b: (Segmentation:14-19 somites, RT-PCR) PMID:19176587
- scfd2: (Gastrula:50%-epiboly, RNA in situ); (Gastrula:75%-epiboly, RNA in situ); 32 more
- raraa: (Cleavage:8-cell, RT-PCR) PMID:17195188; (Segmentation:20-25 somites, RT-PCR) PMID:17195188; 6 more
- kat14: (Segmentation:1-4 somites, RNA in situ); (Pharyngula:Prim-15, RNA in situ); 32 more
- xrcc6: (Gastrula:Bud, RT-PCR) PMID:17630212; (Blastula:512-cell, RT-PCR) PMID:17630212; 39 more
- ecrg4b: (Larval:Day 5, RNA-seq) PMID:32455839
- zgc:101040: (Segmentation:14-19 somites, RNA in situ)
- ccnb2: (Pharyngula:Prim-5, RT-PCR) PMID:16284195; (Adult, RT-PCR) PMID:29072584; 5 more
- tsn: (Gastrula:50%-epiboly, RNA in situ); (Gastrula:75%-epiboly, RNA in situ); 32 more
- cldn23.1 (claudin 23.1): (Hatching:Long-pec, RT-PCR) PMID:31683705
- pafah1b1b: (Blastula:512-cell, RT-PCR) PMID:19657569; (Pharyngula:Prim-5, RNA in situ); 82 more
- poglut3: (Segmentation:5-9 somites, RNA in situ); (Cleavage:16-cell, RNA in situ); 32 more
- pamr1b: (Hatching:Long-pec, RT-PCR) PMID:30618614
- urp2: (Larval:Day 4, RT-PCR) PMID:36736605; (Larval:Protruding-mouth, RT-PCR) PMID:36736605; 12 more
- smarcc1b: (Adult, RT-PCR) PMID:27951453
- ywhag1: (Juvenile:Days 45-89, RT-PCR) PMID:29653226
- ints6: (Blastula:Dome, RNA in situ) PMID:24204286; (Blastula:128-cell, RNA in situ) PMID:24204286
- her1: (Gastrula:Shield, RT-PCR) PMID:31301200; (Segmentation:10-13 somites, RT-PCR) PMID:31444219; 1 more
- akt1s1: (Gastrula:Shield, RT-PCR) PMID:25144531; (Pharyngula:Prim-5, RT-PCR) PMID:25144531; 2 more
- spcs2: (Segmentation:5-9 somites, RNA in situ); (Segmentation:14-19 somites, RNA in situ); 32 more
- badb: (Larval:Protruding-mouth, RT-PCR) PMID:32321550; (Larval:Protruding-mouth, RT-PCR) PMID:16888646; 77 more
- dbh: (Larval:Protruding-mouth, RT-PCR); (Larval:Day 5, RT-PCR) PMID:35210987; 3 more
- rtn4b: (Blastula:Dome, RT-PCR) PMID:15858203; (Segmentation:1-4 somites, RT-PCR) PMID:15858203; 26 more
- ccl25a: (Cleavage:64-cell, RNA in situ) PMID:22842207; (Blastula:256-cell, RNA in situ) PMID:22842207; 4 more
- c8a: (Adult, RT-PCR) PMID:16631158
- slc1a1: (Larval:Day 5, RT-PCR) PMID:35665761
- gb:am422091: (Blastula:Sphere, RT-PCR) PMID:17490614
- fat1b: (Pharyngula:Prim-5, RNA in situ) PMID:30862798
- pcmtl: (Larval:Day 6, RT-PCR) PMID:33552132; (Gastrula:75%-epiboly, RT-PCR) PMID:33552132; 18 more
- dzip1l: (Cleavage:64-cell, RT-PCR) PMID:28530676; (Pharyngula:Prim-5, RNA in situ) PMID:28530676; 2 more
- hbbe1.2: (Pharyngula:Prim-5, RT-PCR) PMID:28333290; (Segmentation:14-19 somites, RT-PCR) PMID:28333290; 3 more
- marchf8: (Segmentation:20-25 somites, RT-PCR) PMID:24752240; (Segmentation:5-9 somites, RT-PCR) PMID:24752240; 10 more
- cdkn1a: (Larval:Days 7-13, RT-PCR) PMID:32759502; (Larval:Protruding-mouth, RNA-seq) PMID:33789631; 149 more
- usta: (Segmentation:1-4 somites, RNA in situ) PMID:25793894; (Segmentation:14-19 somites, RNA in situ) PMID:25793894
- birc5b: (Cleavage:16-cell, RT-PCR) PMID:23637620; (Blastula:512-cell, RT-PCR) PMID:23637620; 13 more
- dre-mir-182: (Larval:Protruding-mouth, RT-PCR) PMID:29214789
- arhgef11: (Blastula:1k-cell, RT-PCR) PMID:17267448; (Gastrula:Shield, RT-PCR) PMID:17267448; 33 more
- eftud2: (Larval:Protruding-mouth, RT-PCR) PMID:26118977; (Segmentation:5-9 somites, RNA in situ) PMID:27899647; 11 more
- zgc:172053: (Adult, RT-PCR) PMID:21575170
- creg2 (cellular repressor of E1A stimulated genes 2): (Blastula:High, RNA in situ); (Segmentation:10-13 somites, RNA in situ); 32 more
- stim2b: (Larval:Day 5, RT-PCR) PMID:32867296; (Larval:Day 5, RT-PCR) PMID:32455839
- rmp64: (Gastrula:Bud, RNA in situ); (Cleavage:8-cell, RNA in situ); 32 more
- taf5l: (Gastrula:Germ-ring, RNA in situ); (Blastula:128-cell, RNA in situ); 33 more
- stx18: (Segmentation:5-9 somites, RNA in situ); (Cleavage:2-cell, RNA in situ); 33 more
- cdt1: (Hatching:Long-pec, RT-PCR) PMID:37961805; (Blastula:Oblong, RT-PCR) PMID:37961805; 13 more
- akr1a1b: (Zygote:1-cell, RNA in situ); (Blastula:Sphere, RNA in situ); 37 more
- dab1b: (Segmentation:20-25 somites, RT-PCR) PMID:19931637; (Larval:Day 5, RT-PCR) PMID:19931637; 10 more
- chrna3: (Larval:Protruding-mouth, RT-PCR) PMID:25138642; (Pharyngula:Prim-5, RT-PCR) PMID:25138642; 3 more
- nup62l (nucleoporin 62 like): (Segmentation:5-9 somites, RNA in situ) PMID:25605329; (Zygote:1-cell, RNA in situ) PMID:25605329; 1 more
- emc4: (Segmentation:5-9 somites, RNA in situ); (Cleavage:16-cell, RNA in situ); 32 more
- sec23b: (Larval:Protruding-mouth, RT-PCR) PMID:19561605
- grm8b: (Larval:Day 5, RT-PCR) PMID:35769333
- hsp90aa1.1: (Pharyngula:Prim-5, RNA-seq) PMID:39760245; (Larval:Day 6, RT-PCR) PMID:39956313; 8 more
- ccdc57: (Hatching:Long-pec, RT-PCR) PMID:36669737
- znfl1i: (Gastrula:75%-epiboly, RNA in situ) PMID:28623229; (Blastula:30%-epiboly, RNA in situ) PMID:28623229; 1 more
- cmbl: (Pharyngula:High-pec, RNA in situ); (Gastrula:50%-epiboly, RNA in situ); 32 more
- snx5: (Gastrula:Bud, RNA in situ) PMID:16857196; (Segmentation:5-9 somites, RNA in situ) PMID:16857196; 1 more
- nlgn4xb: (Hatching:Pec-fin, RT-PCR) PMID:20063411; (Hatching:Pec-fin, RT-PCR) PMID:20034102; 44 more
- gorasp1a: (Larval:Day 5, RT-PCR) PMID:28546340
- cryba2a: (Juvenile:Days 30-44, RNA-seq) PMID:40649845
- hbae1.3: (Segmentation:20-25 somites, RT-PCR) PMID:28333290; (Segmentation:14-19 somites, RT-PCR) PMID:28333290; 1 more
- septin8a (septin 8a): (Larval:Day 4, RNA-seq) PMID:35460543; (Larval:Protruding-mouth, RT-PCR) PMID:36855298
- ndufa11: (Hatching:Long-pec, RNA in situ); (Segmentation:1-4 somites, RNA in situ); 32 more
- adamts7: (Segmentation:14-19 somites, RT-PCR) PMID:25879701; (Larval:Days 7-13, RT-PCR) PMID:25879701; 37 more
- ankrd54: (Pharyngula:Prim-5, RNA in situ); (Blastula:High, RNA in situ); 32 more
- elp3: (Hatching:Long-pec, RNA in situ); (Zygote:1-cell, RNA in situ); 35 more
- crp5 (c-reactive protein, pentraxin-related 5): (Adult, RT-PCR) PMID:28742146
- gfi1ab: (Blastula:Sphere, RNA in situ) PMID:32814237; (Cleavage:2-cell, RNA in situ) PMID:32814237
- slc25a32b: (Pharyngula:Prim-5, RT-PCR) PMID:22480165; (Blastula:High, RT-PCR) PMID:22480165; 31 more
- rnaset2l: (Zygote:1-cell, RNA in situ) PMID:19619322; (Pharyngula:Prim-5, RNA in situ) PMID:19619322
- mphosph10: (Gastrula:Shield, RNA in situ) PMID:30773582; (Segmentation:5-9 somites, RNA in situ) PMID:30773582
- ptprsa: (Larval:Day 5, northern) PMID:11731262; (Segmentation:5-9 somites, RNA in situ) PMID:11731262; 8 more
- crkl: (Segmentation:14-19 somites, RT-PCR) PMID:17670792; (Blastula:256-cell, RT-PCR) PMID:17670792; 25 more
- dhx33: (Zygote:1-cell, RNA in situ) PMID:27601587; (Cleavage:32-cell, RNA in situ) PMID:27601587; 2 more
- dusp1: (Blastula:1k-cell, RT-PCR) PMID:25009208; (Segmentation:14-19 somites, RNA in situ)
- gpc6a: (Cleavage:16-cell, RT-PCR) PMID:24244720; (Segmentation:20-25 somites, RT-PCR) PMID:24244720; 26 more
- eed: (Segmentation:14-19 somites, RNA in situ); (Larval:Day 4, RT-PCR) PMID:34831364; 45 more
- mmp15b: (Larval:Day 5, RT-PCR) PMID:31993544; (Gastrula:90%-epiboly, RT-PCR) PMID:22684036; 27 more
- pfkfb4b: (Larval:Day 5, RT-PCR) PMID:40790300
- top1mt: (Cleavage:32-cell, RNA in situ); (Cleavage:64-cell, RNA in situ); 32 more
- ncoa6: (Pharyngula:Prim-5, RNA in situ); (Gastrula:Shield, RNA in situ); 16 more
- gsdmeb: (Segmentation:5-9 somites, RT-PCR) PMID:31852739; (Pharyngula:High-pec, RNA in situ); 8 more
- ptk2bb: (Gastrula:90%-epiboly, RNA in situ); (Cleavage:32-cell, RNA in situ); 32 more
- tfap2e: (Larval:Protruding-mouth, western) PMID:39715634; (Pharyngula:Prim-25, RT-PCR) PMID:35580127; 3 more
- ube2g2: (Cleavage:64-cell, RNA in situ); (Blastula:Oblong, RNA in situ); 32 more
- vwa1: (Larval:Day 5, RT-PCR) PMID:37107596; (Juvenile:Days 30-44, RNA-seq) PMID:40649845
- stat4: (Larval:Day 4, RT-PCR) PMID:29453195
- sp5a: (Gastrula:Shield, RT-PCR) PMID:32623786; (Hatching:Long-pec, RT-PCR) PMID:32623786
- pdlim2: (Cleavage:2-cell, RNA in situ) PMID:17045553; (Blastula:1k-cell, RNA in situ) PMID:17045553; 2 more
- smad2: (Segmentation:14-19 somites, RNA in situ) PMID:21159776; (Gastrula:50%-epiboly, immunohistochemistry) PMID:20007318; 5 more
- mmp20b: (Adult, RT-PCR) PMID:37009414; (Larval:Day 5, RT-PCR) PMID:37009414
- atp13a2: (Segmentation:5-9 somites, RNA in situ) PMID:23123961
- igf2bp3: (Gastrula:Shield, RNA in situ) PMID:34214072; (Cleavage:4-cell, RT-PCR) PMID:34214072; 7 more
- ube2ib: (Gastrula:Bud, RT-PCR) PMID:17035631; (Blastula:512-cell, RT-PCR) PMID:17035631; 35 more
- sox32: (Cleavage:8-cell, RT-PCR) PMID:21726513; (Blastula:High, RT-PCR) PMID:21726513; 37 more
- ccdc106a: (Zygote:1-cell, RNA in situ); (Blastula:High, RNA in situ); 32 more
- linc.thor: (Gastrula:75%-epiboly, RT-PCR) PMID:29245011; (Segmentation:14-19 somites, RT-PCR) PMID:29245011; 13 more
- unc45b (unc-45 myosin chaperone B): (Segmentation:20-25 somites, RT-PCR) PMID:26544721; (Gastrula:Bud, RT-PCR) PMID:26544721; 4 more
- tgfb1b: (Adult, RT-PCR) PMID:34943942; (Larval:Protruding-mouth, RT-PCR) PMID:30867839; 1 more
- sumf1: (Cleavage:32-cell, RNA in situ); (Blastula:30%-epiboly, RNA-seq) PMID:41917030; 38 more
- cnga3a: (Larval:Day 6, RNA-seq) PMID:35269606; (Larval:Day 6, RT-PCR) PMID:38043833
- plcxd2: (Segmentation:26+ somites, RT-PCR) PMID:25139857
- ube2ia: (Cleavage:2-cell, RT-PCR) PMID:17035631
- slc16a6a: (Hatching:Pec-fin, RT-PCR) PMID:22302940; (Larval:Day 4, RT-PCR) PMID:22302940; 15 more
- pigc: (Segmentation:26+ somites, RNA in situ); (Hatching:Pec-fin, RNA in situ); 32 more
- sult1st4: (Larval:Days 7-13, RT-PCR) PMID:16045754; (Hatching:Pec-fin, RT-PCR) PMID:16045754; 11 more
- fbn3: (Adult, RT-PCR) PMID:18816837; (Blastula:Dome, RT-PCR) PMID:18816837; 15 more
- zgc:92590: (Pharyngula:Prim-5, RT-PCR) PMID:24223173; (Larval:Protruding-mouth, RT-PCR) PMID:24223173; 3 more
- insb: (Pharyngula:Prim-15, RT-PCR) PMID:33449448; (Hatching:Long-pec, RT-PCR) PMID:32980661; 3 more
- krtcap2: (Segmentation:20-25 somites, RNA in situ); (Pharyngula:Prim-15, RNA in situ); 3 more
- ewsr1a: (Segmentation:5-9 somites, RNA in situ) PMID:17912356; (Gastrula:Shield, RNA in situ) PMID:17912356; 3 more
- arr3a: (Larval:Protruding-mouth, RT-PCR) PMID:40429749; (Larval:Day 4, RT-PCR) PMID:29449560; 1 more
- mir133b: (Hatching:Long-pec, RT-PCR) PMID:23285158; (Pharyngula:Prim-5, RT-PCR) PMID:20716624; 1 more
- zgc:110410: (Cleavage:64-cell, RNA in situ); (Cleavage:2-cell, RNA in situ); 32 more
- hipk2: (Gastrula:75%-epiboly, RNA in situ) PMID:25159144; (Gastrula:Shield, RNA in situ) PMID:25159144; 4 more
- rab13: (Larval:Day 6, RT-PCR) PMID:39456733; (Pharyngula:Prim-5, RT-PCR) PMID:32946121; 1 more
- rbp1.1: (Larval:Day 6, RNA-seq) PMID:35269606
- irgq1: (Pharyngula:Prim-5, RT-PCR) PMID:19779068
- rbm19: (Gastrula:50%-epiboly, RT-PCR) PMID:41797481
- egr2b: (Segmentation:14-19 somites, expression assay) PMID:25417113
- plxna1a: (Pharyngula:Prim-5, RT-PCR) PMID:33811086
- cpsf4: (Segmentation:14-19 somites, northern) PMID:8893009; (Segmentation:20-25 somites, northern) PMID:8893009; 16 more
- galca: (Gastrula:75%-epiboly, RT-PCR) PMID:24463171; (Segmentation:10-13 somites, RT-PCR) PMID:24463171; 34 more
- efna2a: (Pharyngula:Prim-5, RT-PCR) PMID:26420840
- tet1: (Cleavage:2-cell, expression assay) PMID:22419071; (Cleavage:64-cell, RT-PCR) PMID:24396069; 53 more
- slc26a3.1: (Segmentation:20-25 somites, RT-PCR) PMID:19801433; (Larval:Protruding-mouth, RT-PCR) PMID:19801433; 21 more
- six2a: (Segmentation:14-19 somites, RT-PCR) PMID:37952044
- zgc:101569 (zgc:101569): (Segmentation:26+ somites, RNA in situ); (Cleavage:16-cell, RNA in situ); 32 more
- csf3a: (Hatching:Long-pec, RT-PCR) PMID:24128862; (Pharyngula:Prim-5, RT-PCR) PMID:24128862; 5 more
- dlec1: (Segmentation:26+ somites, RT-PCR) PMID:25139857
- fosl1a: (Pharyngula:Prim-5, RT-PCR) PMID:26208853; (Pharyngula:Prim-5, RT-PCR) PMID:31747871; 1 more
- adgrv1: (Pharyngula:High-pec, RT-PCR) PMID:25715737; (Segmentation:26+ somites, RT-PCR) PMID:25715737; 19 more
- jag2a: (Pharyngula:Prim-15, RNA-seq) PMID:33230303
- mmachc: (Gastrula:50%-epiboly, RNA in situ); (Hatching:Long-pec, RNA in situ); 34 more
- cdc50ab: (Blastula:30%-epiboly, RT-PCR) PMID:17703193; (Cleavage:16-cell, RT-PCR) PMID:17703193
- prkar1aa: (Gastrula:75%-epiboly, RNA in situ) PMID:20018846; (Pharyngula:Prim-5, western) PMID:20018846; 3 more
- clptm1: (Segmentation:10-13 somites, RNA in situ); (Segmentation:5-9 somites, RNA in situ); 1 more
- slc6a19b: (Hatching:Long-pec, RT-PCR) PMID:31683705
- slc25a15b: (Adult, RT-PCR) PMID:24465614; (Larval:Protruding-mouth, RT-PCR) PMID:24465614; 7 more
- cers6: (Gastrula:75%-epiboly, RNA in situ) PMID:23203913
- brf1a: (Hatching:Long-pec, RT-PCR) PMID:21114664
- n4bp1: (Cleavage:2-cell, RNA in situ); (Cleavage:4-cell, RNA in situ); 32 more
- cxcl18a.2: (Juvenile:Days 30-44, RT-PCR) PMID:18482437; (Hatching:Pec-fin, RT-PCR) PMID:18482437; 14 more
- dusp4: (Segmentation:26+ somites, RT-PCR) PMID:23615277
- homer2: (Larval:Day 5, RNA-seq) PMID:32455839
- rpl23a: (Pharyngula:Prim-5, RNA in situ) PMID:23697888
- ca15a: (Larval:Day 4, RNA in situ) PMID:18322140; (Larval:Days 7-13, RT-PCR) PMID:23565095; 3 more
- cav3: (Hatching:Long-pec, RT-PCR) PMID:32733088; (Adult, RT-PCR) PMID:32733088; 1 more
- clpxa: (Pharyngula:Prim-5, RNA in situ) PMID:25957689
- oxt: (Hatching:Long-pec, RT-PCR) PMID:36588101; (Hatching:Long-pec, RT-PCR) PMID:29530929; 10 more
- gstm.2 (glutathione S-transferase mu tandem duplicate 2): (Larval:Day 4, mass spec) PMID:29361160; (Larval:Day 6, mass spec) PMID:29361160; 24 more
- aldh9a1b: (Larval:Protruding-mouth, RT-PCR) PMID:31217350
- alx3: (Pharyngula:Prim-25, RT-PCR) PMID:32914578; (Segmentation:10-13 somites, RT-PCR) PMID:32914578; 3 more
- insl5b: (Cleavage:4-cell, RT-PCR) PMID:29319231; (Hatching:Pec-fin, RT-PCR) PMID:29319231; 33 more
- prf1.6: (Gastrula:75%-epiboly, RT-PCR) PMID:26087843; (Larval:Day 5, RT-PCR) PMID:26087843; 39 more
- tjp1a: (Cleavage:64-cell, immunohistochemistry) PMID:18275946; (Cleavage:2-cell, immunohistochemistry) PMID:18275946; 7 more
- ankrd1a: (Pharyngula:High-pec, RT-PCR) PMID:30252882; (Pharyngula:Prim-25, RT-PCR) PMID:30252882; 9 more
- dll4 (delta like canonical Notch ligand 4): (Segmentation:14-19 somites, RT-PCR) PMID:17251261; (Pharyngula:Prim-15, RNA-seq) PMID:33230303; 19 more
- harbi2: (Pharyngula:High-pec, RNA in situ); (Blastula:1k-cell, RNA in situ); 32 more
- zgc:110269: (Segmentation:1-4 somites, RNA in situ); (Segmentation:14-19 somites, RNA in situ); 32 more
- scarb1: (Larval:Protruding-mouth, RT-PCR) PMID:35247629; (Larval:Protruding-mouth, RT-PCR) PMID:33725575
- mhc1uba: (Blastula:1k-cell, RNA in situ); (Pharyngula:Prim-25, RNA in situ); 33 more
- mmp20a: (Larval:Day 5, RT-PCR) PMID:37009414; (Adult, RT-PCR) PMID:37009414
- ndst1a: (Segmentation:5-9 somites, RNA in situ) PMID:25767878; (Segmentation:14-19 somites, RNA in situ) PMID:25767878; 1 more
- ranbp1: (Blastula:512-cell, RNA in situ); (Segmentation:5-9 somites, RNA in situ); 32 more
- il11b: (Adult, RT-PCR) PMID:34943942
- pcdh7a: (Segmentation:5-9 somites, RT-PCR) PMID:22001682; (Hatching:Long-pec, RT-PCR) PMID:22001682; 10 more
- rhov: (Gastrula:50%-epiboly, RNA in situ) PMID:20405038; (Hatching:Long-pec, RT-PCR) PMID:20405038; 6 more
- cysltr1: (Segmentation:10-13 somites, RNA in situ); (Segmentation:5-9 somites, RNA in situ); 1 more
- hrh1: (Segmentation:1-4 somites, RT-PCR) PMID:17266939; (Pharyngula:Prim-5, RT-PCR) PMID:17266939; 31 more
- capn5b: (Segmentation:5-9 somites, RT-PCR) PMID:30029251; (Blastula:Dome, RT-PCR) PMID:30029251; 22 more
- he1.3: (Pharyngula:Prim-5, RT-PCR) PMID:19021768
- armc1: (Blastula:Sphere, RNA in situ); (Blastula:Oblong, RNA in situ); 32 more
- cat: (Larval:Days 7-13, RT-PCR) PMID:29417472; (Pharyngula:Prim-5, RNA in situ) PMID:20556416; 8 more
- hbae3: (Pharyngula:High-pec, RT-PCR) PMID:22537494; (Pharyngula:High-pec, RT-PCR) PMID:25795718; 62 more
- apoob: (Pharyngula:Prim-5, RT-PCR) PMID:31662245
- cat7l: (Pharyngula:Prim-5, RT-PCR) PMID:27405765
- fer1l6: (Larval:Day 4, RT-PCR) PMID:30516436; (Hatching:Pec-fin, RT-PCR) PMID:30516436; 7 more
- nfyal: (Cleavage:2-cell, RNA in situ); (Gastrula:90%-epiboly, RNA in situ); 32 more
- vtg5: (Blastula:512-cell, RNA in situ); (Segmentation:20-25 somites, RNA in situ); 36 more
- grhl2a: (Gastrula:75%-epiboly, RT-PCR) PMID:29242584
- rx1: (Segmentation:20-25 somites, RT-PCR) PMID:37227126
- znf687a: (Cleavage:32-cell, RT-PCR) PMID:26849110; (Juvenile:Days 30-44, RT-PCR) PMID:26849110; 38 more
- dld: (Pharyngula:Prim-15, RNA-seq) PMID:33230303; (Segmentation:14-19 somites, RT-PCR) PMID:28087636
